Organism: Xenopus tropicalis
Source: Alliance of Genome Resources disease annotations
Evidence codes: IEA electronic annotation

Associated genes (1):
- zfpm2 (zinc finger protein, FOG family member 2): implicated via orthology, IEA based on ZFPM2 (Hsa)

Disease: 46,XY sex reversal 9
A 46 XY sex reversal characterized by an XY karyotype, phenotypically female genitalia and failure to develop secondary sexual characteristics at puberty including menstruation that has material basis in heterozygous mutation in the ZFPM2 gene on chromosome 8q23.1.
Identifier: DOID:0111770
Synonyms: 46,XY sex reversal, ZFPM2-related; SRXY9
Parent terms: is a autosomal dominant disease; is a 46,XY complete gonadal dysgenesis
